PIGS
Homo sapiens, miEAA, miRTarBase mature

microRNAs (41):
hsa-let-7e-5p, hsa-miR-1-3p, hsa-miR-1200, hsa-miR-1257, hsa-miR-125a-3p, hsa-miR-1299, hsa-miR-17-5p, hsa-miR-19a-3p, hsa-miR-19b-3p, hsa-miR-29a-3p, hsa-miR-29b-3p, hsa-miR-29c-3p, hsa-miR-301a-5p, hsa-miR-301b-5p, hsa-miR-3065-3p, hsa-miR-3153, hsa-miR-3157-5p, hsa-miR-331-3p, hsa-miR-3660, hsa-miR-4324, hsa-miR-4526, hsa-miR-4668-5p, hsa-miR-4782-5p, hsa-miR-4790-3p, hsa-miR-516b-5p,
hsa-miR-544b, hsa-miR-5706, hsa-miR-6128, hsa-miR-642a-3p, hsa-miR-642b-3p, hsa-miR-6719-3p, hsa-miR-6730-3p, hsa-miR-6733-5p, hsa-miR-6739-5p, hsa-miR-6807-5p, hsa-miR-767-5p, hsa-miR-8485, hsa-miR-875-3p, hsa-miR-877-3p, hsa-miR-92a-3p, hsa-miR-941
